Organism: Homo sapiens
Source: miEAA, NPInter mature

microRNAs (133):
hsa-miR-4272 hsa-miR-301b-3p hsa-miR-551b-3p hsa-miR-377-3p hsa-miR-466 hsa-miR-7-2-3p hsa-miR-449c-3p hsa-miR-34c-3p hsa-miR-1236-3p hsa-miR-559 hsa-miR-597-5p hsa-miR-2115-3p hsa-miR-1243 hsa-miR-3122 hsa-miR-545-3p hsa-miR-548c-3p hsa-miR-548a-5p hsa-miR-449a hsa-miR-498-5p hsa-miR-548v hsa-miR-139-3p hsa-miR-1226-3p hsa-miR-518e-3p hsa-miR-2054 hsa-miR-323a-3p
hsa-miR-454-3p hsa-miR-548b-3p hsa-miR-34a-3p hsa-miR-335-3p hsa-miR-548w hsa-miR-449b-3p hsa-miR-7-1-3p hsa-miR-423-3p hsa-miR-1972 hsa-miR-523-3p hsa-miR-20a-3p hsa-miR-513a-3p hsa-miR-518d-3p hsa-miR-1256 hsa-miR-4307 hsa-miR-582-3p hsa-miR-27a-3p hsa-miR-501-3p hsa-miR-4316 hsa-miR-140-3p hsa-miR-34b-3p hsa-miR-494-3p hsa-miR-196a-3p hsa-miR-100-3p hsa-miR-4252
hsa-miR-33a-3p hsa-miR-26a-1-3p hsa-miR-3120-3p hsa-miR-655-3p hsa-miR-595 hsa-miR-624-3p hsa-miR-588 hsa-miR-130b-3p hsa-miR-3121-3p hsa-miR-3179 hsa-miR-10a-3p hsa-miR-374c-5p hsa-miR-505-3p hsa-miR-452-3p hsa-miR-3185 hsa-miR-607 hsa-miR-1304-5p hsa-miR-145-3p hsa-miR-526a-5p hsa-miR-3180-3p hsa-miR-520c-3p hsa-miR-3118 hsa-miR-362-3p hsa-miR-22-3p hsa-miR-4267
hsa-miR-573 hsa-miR-493-3p hsa-miR-371a-3p hsa-miR-548i hsa-miR-649 hsa-miR-548o-3p hsa-miR-4295 hsa-miR-548p hsa-miR-543 hsa-miR-616-3p hsa-miR-548n hsa-miR-671-3p hsa-miR-196b-3p hsa-miR-409-3p hsa-miR-1323 hsa-miR-5195-3p hsa-miR-1305 hsa-miR-217-5p hsa-miR-592 hsa-miR-500a-3p hsa-miR-181a-2-3p hsa-miR-634 hsa-miR-130a-3p hsa-miR-29b-1-5p hsa-miR-4304
hsa-miR-519c-3p hsa-miR-4328 hsa-miR-101-3p hsa-miR-142-3p hsa-miR-630 hsa-miR-519b-3p hsa-miR-3143 hsa-miR-410-3p hsa-miR-889-3p hsa-miR-141-3p hsa-miR-490-3p hsa-miR-548j-5p hsa-miR-27b-3p hsa-miR-500b-5p hsa-miR-3154 hsa-miR-770-5p hsa-miR-548d-3p hsa-miR-374b-3p hsa-miR-301a-3p hsa-miR-1298-5p hsa-miR-3161 hsa-miR-552-3p hsa-miR-548h-5p hsa-miR-15a-3p hsa-miR-26a-2-3p
hsa-miR-519a-3p hsa-miR-486-3p hsa-miR-4253 hsa-miR-4261 hsa-miR-518f-3p hsa-miR-522-3p hsa-miR-603 hsa-miR-342-3p

microRNA set: AKIRIN2
